interleukin-18 binding
Sus scrofa, Gene Ontology annotations

Binding to interleukin-18.

Identifier: GO:0042007
Synonyms: IL-18 binding
Parent terms: is a cytokine binding
Aspect: molecular function
Evidence codes: IBA biological aspect of ancestor; IEA electronic annotation

Genes annotated directly (2):
- IL18R1 (interleukin 18 receptor 1): enables, IEA
- RNF121 (ring finger protein 121): enables, IEA; IBA
